GO term: germinal vesicle
Species: Macaca mulatta
Database: Gene Ontology annotations
Description: The enlarged, fluid filled nucleus of a primary oocyte, the development of which is suspended in prophase I of the first meiotic division between embryohood and sexual maturity.
Identifier: GO:0042585
Synonyms: primary oocyte nucleus
Parent terms: is a female germ cell nucleus
Aspect: cellular component
Evidence codes: IBA biological aspect of ancestor; IEA electronic annotation

Genes annotated directly (4):
- WAPL (WAPL cohesin release factor): located in, IEA
- MARCKS (myristoylated alanine rich protein kinase C substrate): located in, IEA
- GTF2B (general transcription factor IIB): is active in, IEA
- STPG4 (sperm-tail PG-rich repeat containing 4): is active in, IBA | located in, IEA
